# Ruptured Cerebral Aneurysm

Organism: Homo sapiens
Source: Harmonizome dataset DisGeNET Gene-Disease Associations
Set type: disease
Association: gene-disease associations curated from genetic association studies
Measurement: genetic association by data aggregation from genome-wide association and other genetic association studies

Genes (8):
- ACSM3 (acyl-CoA synthetase medium chain family member 3)
- APOB (apolipoprotein B)
- CCL2 (C-C motif chemokine ligand 2)
- ESR1 (estrogen receptor 1)
- IL17A (interleukin 17A)
- IL6 (interleukin 6)
- MMP9 (matrix metallopeptidase 9)
- PKD1 (polycystin 1, transient receptor potential channel interacting)

Link: https://www.disgenet.org/browser/0/1/0/C0242084
